Organism: Homo sapiens
Source: miEAA, NPInter mature

microRNAs (16):
- hsa-miR-200b-3p
- hsa-miR-513a-3p
- hsa-miR-298
- hsa-miR-150-3p
- hsa-miR-607
- hsa-miR-374a-3p
- hsa-miR-369-3p
- hsa-miR-485-3p
- hsa-miR-587
- hsa-miR-4282
- hsa-miR-429
- hsa-miR-3163
- hsa-miR-205-3p
- hsa-miR-3127-5p
- hsa-miR-200c-3p
- hsa-miR-4253

microRNA set: SUSD5
